GOBP_POSITIVE_REGULATION_OF_POTASSIUM_ION_TRANSPORT
Mus musculus, MSigDB 2026.2.Mm, GO biological process

positive regulation of potassium ion transport

Exact source: GO:0043268

Members (42):
Abcc8 Actn2 Adora1 Adrb2 Ager Akap6 Akap7 Amigo1 Ank2 Ano6 Atp1b1 Atp1b2 Atp1b3 Cxcl1 Dlg1 Dpp6 Edn3 Fhl1 Flna Hbp1 Kcnc1 Kcnc2 Kcne1 Kcne5 Kcnh2
Kcnip2 Kcnj2 Kcnmb1 Kcnn2 Kcnn4 Kcnq1 Kif5b Nppa Oprk1 Rapgef3 Rgs7 Stk39 Trem2 Wnk1 Wnk2 Wnk3 Wnk4
